Organism: Mus musculus
Source: TransmiR v3, ChIP-seq

Level 1: binding at a predicted promoter (8):
- mmu-mir-101c
- mmu-mir-3083
- mmu-mir-6236
- mmu-mir-691
- mmu-mir-6937
- mmu-mir-6944
- mmu-mir-7023
- mmu-mir-7089

Transcription factor: Rad51 (RAD51 recombinase)
